Disease: Barrett Esophagus
Species: Homo sapiens
Database: DisGeNET, all sources
UMLS: C0004763
Class: Disease or Syndrome

Score 0.3 or more (16):
PTGS2, MSR1, ASCC1, CTHRC1, GAST, CXCL8, MCL1, CDH13, PPARG, RELA, SLC9A1, SST, NR1I2, CYP26A1, HGF, RPRM

Score 0.1 to 0.3 (30):
BMP4, PTGES, BECN1, ALDH1A2, GDF7, APOB, CRTC1, APC, CDKN2A, CDX2, CFTR, EGFR, ERBB2, FH, MSRA, MT-CO2, RAD21, TMOD1, TP53, SLC12A6, TPPP, CEP72, BARX1, VPS35L, OR5V1,
OR12D3, IKBIP, AGO3, MTCO2P12, H3P10

Score below 0.1, mostly text-mined (432):
TFF3, NOX5, CCND1, CDX1, IL6, TNF, MUC5AC, MYC, CTNNB1, EGF, FOXF1, IL1B, SLC67A1, SAFB, BCL2, CYLD, HGD, IGFBP3, STAT3, TP63, MIR203A, MIR205, RUNX3, CDK2, FHIT,
GPX3, GSTM1, GSTP1, HMGB1, IFI27, IFNA1, IFNA13, IL18, KCNH2, MLH1, MMP1, MUC2, PSMD9, RPE65, SLC10A2, SOX9, TERT, TIMP1, UVRAG, VEGFA, PROM1, NR1H4, ZNRD2, DCTN6, CKAP4,
TMED7, TICAM2, MIR192, MIR215, TMED7-TICAM2, H3P23, PARP1, ADRB2, FAS, ATOH1, KLF5, C9, CAV1, CD44, CDH1, CDH17, CLDN4, DECR1, ESR1, FN1, GSTT1, HSPB1, HSPB2, IGF1, CCN1,
KRAS, EPCAM, MMP2, MSH2, MT-CO1, MUC1, MUC3A, PITX1, PTGS1, REN, SFRP1, SI, SOX2, TRIM21, TBX5, HNF1A, TFF1, TFF2, TGFB1, TLR4, VDR, VIM, XRCC1, MADCAM1, LGR5,
EIF2B5, HSPB3, XPR1, KLF4, AGR2, DKK1, FOXP3, BFAR, TNFRSF12A, RTRAF, AICDA, WNT3A, ZNF569, IL23R, MIRLET7C, MIR143, MIR21, MIR223, MIR31, ACTB, JAG1, AGT, AMPD1, ANPEP, ANXA1,
APEX1, APOBEC1, APRT, FASLG, ATM, ATP12A, ATP2A3, ATP4A, BCL3, BMI1, BRCA1, BUB1, CAT, CCKBR, CCNA2, CD1A, CD80, TNFRSF8, CDK4, CDK9, CDO1, COL1A1, CLDN7, CRYZ, CSE1L,
CTNND1, CTSD, CTSE, CYP17A1, DAD1, CD55, DAPK1, DCC, DDC, AKR1C2, DEFB1, NQO1, DNASE1, DPP4, E2F3, TYMP, S1PR1, EDN1, ELANE, MARK2, ENG, EPHB4, ERCC2, EYA4, F2R,
FABP1, FABP6, FASN, FGF1, FGF2, FGFR2, FRA5E, FRA16D, FRAXC, FRZB, FUT4, GABPA, GATA6, GHR, GNAS, GPX1, GPX2, GPX7, GRB7, GSM1, GSTM2, MSH6, GZMB, H2AX, HAS2,
HFE, HIF1A, HLA-DQA1, FOXA2, FOXA3, HNF4A, HOXB@, HOXB6, HOXB7, HPGD, HRAS, HSPA4, TNC, ICAM1, ICAM2, ICAM3, IFNG, IGF1R, IGF2, IGFBP7, IL1A, IL2, IL10, IL12B, IL17A,
CXCL10, INSRR, ITGAE, KLRC1, KRT5, KRT14, LEP, LEPR, LTA, MXD1, MAD2L1, SMAD4, MAL, MAX, MCC, MDM2, MFAP1, MGMT, MGST1, MICB, MKI67, MMP7, MMP9, MMP13, MPG,
MSH5, MSI1, MSX1, MTAP, MTHFR, MTR, MUC6, MXI1, MYO9B, CEACAM6, NELL1, NFE2L2, NFKB1, NME1, NOTCH1, NOTCH2, NOTCH3, OGG1, OXTR, PCNA, PGC, PIGA, PIK3CA, PIK3CB, PKP1,
PMS2, POU5F1, MAPK8, PTGER2, PTH, PVT1, RBP1, REG1A, RFC3, RFX1, S100A4, S100A7, S100A9, SAT1, SFRP2, SHBG, SKI, SKIL, SLC2A1, SNAI2, SOAT1, SOD1, SOD2, SPARC, SPRR2C,
TAC1, ZEB1, TGM2, TLR2, HSP90B1, TYMS, VCAM1, VTN, WNT2, WNT5A, ZNF217, CXCR4, TFPI2, FOSL1, ARID1A, AXIN2, SOCS1, ADAM9, IL18RAP, SELENBP1, CLDN2, DCLK1, ADIPOQ, GSTO1, ROCK2,
GDF15, BCAR1, AKAP12, RNF14, KEAP1, SCO2, ABCC5, NET1, SPAG11B, PPIE, IGF2BP3, NES, HPSE, UBE2C, TRIM31, WIF1, ANXA10, RNF139, RNF24, TREX1, KLRK1, AMACR, TMEFF2, EPC2, GNL3,
RNF11, FOXP1, PDCD4, SPINK4, HPGDS, RMC1, CHST11, TAS2R13, RNF141, ADIPOR1, GOLM1, TLR9, RIN2, KRT20, BNC2, BEST2, QRSL1, RNF121, SAGE1, ITLN1, RNF130, GKN1, TRIM39, IFNK, AKR1B10,
GJC2, TRIB3, MUC3B, UBL5, GER, TSPYL2, GOLPH3, FNDC3B, SLC52A2, RNF128, ADIPOR2, RABEP2, RPP21, PDCD1LG2, PCGF5, AFAP1-AS1, TSPAN18, ZNF682, AZIN2, MIR155HG, OMA1, SLCO6A1, B3GAT2, MUC17, RNF32,
BEST3, PWAR1, VSIG10L, GPBAR1, HTR3C, TRIM39-RPP21, JMJD1C, GADL1, GSTK1, THEMIS, ZNF793, LIAT1, MIR106B, MIR130A, MIR145, MIR196A1, MIR25, MIR17HG, MIR133B, MIR375, MIR193B, MIR502, POU5F1P3, POU5F1P4, SPAG11A,
MUC5B, POTEF, HPP1, MICA, TMX2-CTNND1, KLRC4-KLRK1, COMMD3-BMI1
